Micrurus fulvius: curated Gene Ontology annotations
Source: UniProt-GOA
Evidence codes: EXP inferred from experiment; ISS sequence or structural similarity

cell-cell junction organization (biological process, GO:0045216)
- U3FVV0 (Transforming growth factor beta): involved in, ISS

detection of hypoxia (biological process, GO:0070483)
- U3FVV0: involved in, ISS

face morphogenesis (biological process, GO:0060325)
- U3FVV0: involved in, ISS

mesenchyme migration (biological process, GO:0090131)
- U3EUL6 (Actin, alpha skeletal muscle): involved in, ISS

negative regulation of cell population proliferation (biological process, GO:0008285)
- U3FVV0: involved in, ISS

negative regulation of macrophage cytokine production (biological process, GO:0010936)
- U3FVV0: involved in, ISS

positive regulation of DNA-templated transcription (biological process, GO:0045893)
- U3FVV0: involved in, ISS

positive regulation of cell population proliferation (biological process, GO:0008284)
- U3FVV0: involved in, ISS

positive regulation of collagen biosynthetic process (biological process, GO:0032967)
- U3FVV0: involved in, ISS

positive regulation of epithelial to mesenchymal transition (biological process, GO:0010718)
- U3FVV0: involved in, ISS

positive regulation of gene expression (biological process, GO:0010628)
- U3EUL6: involved in, ISS (has input UniProtKB:E1C3A6)

protein sumoylation (biological process, GO:0016925)
- U3FAM5 (Small ubiquitin-related modifier): involved in, ISS

response to antibiotic (biological process, GO:0046677)
- U3ESU0 (Histidine kinase/HSP90-like ATPase domain-containing protein): involved in, ISS

response to cold (biological process, GO:0009409)
- U3ESU0: involved in, ISS

response to heat (biological process, GO:0009408)
- U3ESU0: involved in, ISS

response to hypoxia (biological process, GO:0001666)
- U3FVV0: involved in, ISS

response to progesterone (biological process, GO:0032570)
- U3FVV0: involved in, ISS

salivary gland morphogenesis (biological process, GO:0007435)
- U3FVV0: involved in, ISS

sarcomere organization (biological process, GO:0045214)
- U3F9F2 (Alpha-actinin-1 isoform 1): involved in, ISS (occurs in skeletal muscle myoblast)

skeletal muscle fiber development (biological process, GO:0048741)
- U3F9F2: involved in, ISS (occurs in skeletal muscle myoblast)

skeletal muscle satellite cell migration (biological process, GO:1902766)
- U3FZ42 (Transforming protein RhoA): involved in, ISS
- U3FBJ1 (Transforming protein RhoA): involved in, ISS

transforming growth factor beta receptor signaling pathway (biological process, GO:0007179)
- U3FVV0: involved in, ISS

wound healing, spreading of cells (biological process, GO:0044319)
- U3FZ42: involved in, ISS
- U3FBJ1: involved in, ISS

DNA-binding transcription factor binding (molecular function, GO:0140297)
- U3FCR7 (Eukaryotic translation initiation factor 4E): enables, ISS

alpha-actinin binding (molecular function, GO:0051393)
- U3F9F2: enables, ISS

enzyme binding (molecular function, GO:0019899)
- U3FCR7: enables, ISS

eukaryotic initiation factor 4G binding (molecular function, GO:0031370)
- U3FCR7: enables, ISS

identical protein binding (molecular function, GO:0042802)
- U3FVV0: enables, ISS

protein homodimerization activity (molecular function, GO:0042803)
- U3F9F2: enables, ISS

transforming growth factor beta binding (molecular function, GO:0050431)
- U3FVV0: enables, ISS

type I transforming growth factor beta receptor binding (molecular function, GO:0034713)
- U3FVV0: enables, ISS

type II transforming growth factor beta receptor binding (molecular function, GO:0005114)
- U3FVV0: enables, ISS

type III transforming growth factor beta receptor binding (molecular function, GO:0034714)
- U3FVV0: enables, ISS

vinculin binding (molecular function, GO:0017166)
- U3F9F2: enables, ISS

bicellular tight junction (cellular component, GO:0005923)
- U3F9F2: located in, ISS

cell body (cellular component, GO:0044297)
- U3EUL6: located in, ISS (part of mesenchymal stem cell)

cell leading edge (cellular component, GO:0031252)
- U3F9F2: located in, ISS

cytoplasm (cellular component, GO:0005737)
- U3EUL6: located in, ISS (part of mesenchymal stem cell)
- U3ESU0: located in, ISS
- U3FCR7: located in, ISS
- U3F619 (Eukaryotic translation initiation factor 2 subunit 1): located in, ISS

cytoskeleton (cellular component, GO:0005856)
- U3FZL5 (Cytoplasmic 2): located in, ISS
- U3FXK3 (Actin, cytoplasmic 1): located in, ISS

dense body (cellular component, GO:0097433)
- U3FZL5: located in, ISS
- U3F9F2: located in, ISS
- U3FXK3: located in, ISS

extracellular matrix (cellular component, GO:0031012)
- U3FVV0: located in, ISS

extracellular region (cellular component, GO:0005576)
- U3EPL2 (Three-finger toxin 3b): located in, ISS
- U3FAE1 (Fulditoxin): located in, EXP PMID:31877243

filopodium (cellular component, GO:0030175)
- U3EUL6: located in, ISS (part of mesenchymal stem cell)

focal adhesion (cellular component, GO:0005925)
- U3FZL5: located in, ISS
- U3F9F2: located in, ISS
- U3FXK3: located in, ISS

inner dense plaque of desmosome (cellular component, GO:0090637)
- U3F9F2: located in, ISS

lamellipodium (cellular component, GO:0030027)
- U3EUL6: located in, ISS (part of mesenchymal stem cell)
- U3F9F2: located in, ISS

lateral plasma membrane (cellular component, GO:0016328)
- U3F9F2: located in, ISS

mitochondrial inner membrane (cellular component, GO:0005743)
- MT-CYB (Cytochrome b): located in, ISS

nucleus (cellular component, GO:0005634)
- U3ESU0: located in, ISS

outer dense plaque of desmosome (cellular component, GO:0090636)
- U3F9F2: located in, ISS

perinuclear region of cytoplasm (cellular component, GO:0048471)
- U3FCR7: located in, ISS

plasma membrane (cellular component, GO:0005886)
- U3FZL5: located in, ISS
- U3FXK3: located in, ISS

sarcolemma (cellular component, GO:0042383)
- U3F9F2: located in, ISS

smooth muscle dense body (cellular component, GO:0030486)
- U3F9F2: located in, ISS

stress fiber (cellular component, GO:0001725)
- U3F9F2: located in, ISS

terminal web (cellular component, GO:1990357)
- U3F9F2: located in, ISS

zonula adherens (cellular component, GO:0005915)
- U3F9F2: located in, ISS
